Organism: Mus musculus
Source: RegNetwork

Targets (30):
- Cdk2 (cyclin dependent kinase 2)
- Cdh17 (cadherin 17)
- Tnf (tumor necrosis factor)
- Eomes (eomesodermin)
- Slc15a1 (solute carrier family 15 (oligopeptide transporter), member 1)
- Rnf2 (ring finger protein 2)
- Fgf4 (fibroblast growth factor 4)
- Gata6 (GATA binding protein 6)
- Dlx5 (distal-less homeobox 5)
- Klf4 (Kruppel-like transcription factor 4 (gut))
- Pten (phosphatase and tensin homolog)
- Tlr4 (toll-like receptor 4)
- Ptgs2 (prostaglandin-endoperoxide synthase 2)
- Smarca4 (SWI/SNF related, matrix associated, actin dependent regulator of chromatin, subfamily a, member 4)
- Pcgf2 (polycomb group ring finger 2)
- Gucy2c (guanylate cyclase 2c)
- Rybp (RING1 and YY1 binding protein)
- Alx4 (aristaless-like homeobox 4)
- Zfp292 (zinc finger protein 292)
- Ezh2 (enhancer of zeste 2 polycomb repressive complex 2 subunit)
- Il6 (interleukin 6)
- Sis (sucrase isomaltase)
- Hltf (helicase-like transcription factor)
- Hbegf (heparin-binding EGF-like growth factor)
- Pou5f1 (POU domain, class 5, transcription factor 1)
- Shh (sonic hedgehog signaling molecule)
- Vdr (vitamin D (1,25-dihydroxyvitamin D3) receptor)
- Furin (furin, paired basic amino acid cleaving enzyme)
- Cldn3 (claudin 3)
- Gcg (glucagon)

Regulator: Cdx2 (caudal type homeobox 2)
